Organism: Homo sapiens
Source: Probes & Drugs

Targets (6):
- ABCC8 (ATP binding cassette subfamily C member 8): biochemical pActivity 5.85
- ATP5F1B (ATP synthase F1 subunit beta): biochemical pActivity 6.32
- ATP5F1C (ATP synthase F1 subunit gamma): biochemical pActivity 6.32
- ATP5F1D (ATP synthase F1 subunit delta): biochemical pActivity 6.32
- ATP5F1E (ATP synthase F1 subunit epsilon): biochemical pActivity 6.32
- KCNJ11 (potassium inwardly rectifying channel subfamily J member 11): biochemical pActivity 5.85

Compound: BMS-191095
